# lymphangioleiomyomatosis

Organism: Homo sapiens
Source: Harmonizome dataset GeneRIF Biological Term Annotations
Set type: biological term
Association: gene-biological term associations from literature-supported statements describing functions of genes
Measurement: association by literature curation

Genes (19):
CD44 ESR1 ACE CTSK PGR MAPKAP1 SRF VEGFD VEGFC TSC1 MAPK1 TIMP3 CTNNB1 TSC2 MMP2 MTOR TNFRSF11B BSG MMP9
